Organism: Homo sapiens
Source: ChEA3, GTEx co-expression library
Content: the 300 genes whose expression follows the factor's most closely across GTEx samples

Co-expressed genes (300):
JPH4, DLG4, CELF5, IQSEC2, PRRT1, CDH4, FBXO41, RIMS4, CA11, PHYHIP, HPCAL4, SNX32, CGREF1, FOXRED2, PDZD4, DLGAP3, LMTK3, AGAP2, JPH3, GRIN1, FRRS1L, DPF1, ABHD8, CRTC1, SNPH,
PACSIN1, CDK5R1, MAP3K10, PIANP, RGS7, KCNQ2, PPP1R9B, BTBD9, ADGRB2, SEPTIN3, TSPAN7, GDAP1L1, CAMK1G, FAM171A2, CIT, BRINP1, ARNT2, NEURL1, ASTN1, LINC01963, TTBK1, ZIM2-AS1, CASKIN1, RUNDC3A, PRRT3,
ACTR3B, MAPK8IP2, LZTS3, KCNK4, STMN3, CELF4, CNKSR2, TSPYL1, SAMD14, CCDC106, PPP1R16B, CPNE6, ATP2B3, ACTL6B, LANCL2, CNNM1, CDK5, NF2, FBXL16, SEPTIN5, MAPT, BSN, CHST10, PRKCG, NETO2,
TMEM240, CACNA1E, CAMK2B, FAIM2, ZNF771, B4GALNT4, TMEM59L, DEAF1, SNN, NYAP1, CDIP1, CACNG7, TVP23A, SH2D5, SHISA7, DENND5B, MZT1, PPP4R4, PGBD5, SYN1, CSMD1, LGI1, NUDCD3, STK32C, THRA,
KIRREL3, FSD1, CEND1, ICAM5, GRIA2, UNC5A, NRSN2, GPRIN1, MAPRE3, KCNAB2, DDN, LRP3, PDPK1, MYT1L, ADD2, HSD11B1L, SCAMP5, MGAT5B, C1QTNF4, NCS1, BRSK1, SCN2B, APC2, TYRO3, YJEFN3,
LINC01284, FOXG1, B4GALNT1, ITPKA, ASPNAT, PPP3R1, SYT3, PRMT8, KIAA1549L, LRRC4B, SNAP47, GPM6A, SYN2, PSD, KIF3C, NCDN, AJAP1, BTRC, RNF208, SMIM45, RIPPLY2, GRIA3, APBA1, NDP, MIR124-2HG,
TNPO2, PDXP, SNTG1, LRRTM2, SEZ6, KCNH3, KIF1B, ELFN2, KNDC1, STX1B, SEMA6B, CSMD2, PPP1R3F, CAMKV, CPT1C, MEGF8, SLC12A5, KIAA0319, CRB1, ACSL6, RALYL, CACNG3, HRH3, KIF5C, SERP2,
AASDHPPT, CACNA1B, GRIA1, CALM1, GABRB3, GPR162, TAGLN3, RBFOX1, SOWAHA, RHBDL1, MIR770, TMEM161B-DT, KBTBD11, ADGRB1, WASF1, CHRNB2, SV2A, ANK2, CYFIP2, RAPGEF4-AS1, GRIN2B, CAMKK1, TTC9B, AAK1, ATP2B2,
GABRA2, PSD3, CALM3, CLVS1, MLST8, SLC35F3, DNM1, KCNIP4, LINC01122, MCF2L2, SNAP25-AS1, RNFT2, PPP3CA, BTBD8, PURG, NACC1, APBA2, NDST3, TMEM132A, TERF2, BEND6, AGAP3, SPATA2, MMP17, TCEAL5,
SLC1A3, MAP7D2, FAM171B, REEP2, MAP1A, PAK5, SPTBN4, GNG3, SNCB, RAB3A, CDH10, TRIM46, PLPPR3, RNF157, FBXO44, CPLX1, ADGRB3, HTR5A-AS1, SLC25A23, LRRC3B, ST8SIA3, FRMPD4, KIF1A, RIMS2, TTC7B,
VSTM2B, FMN2, GDI1, MORN4, ZNF285, NDRG4, NOL4, CACNB3, RUNDC3B, R3HDM1, KIAA0513, BEGAIN, MAGEE1, NAT14, CDH9, SVOP, SNAI3-AS1, MGAT3, IQSEC3, POLR3H, TEF, PWAR6, CACNB4, FKBP1B, GABBR1,
DLG2, GPRASP3, DLGAP1, CLIP3, KHDC1, METTL6, RGS20, CTNNA2, CEP15, GNAO1, ATP6V0A1, MLF2, ATCAY, KCNJ9, ATP2B1-AS1, SMYD5, EID2B, KBTBD6, KIF5A, AMIGO1, NSG2, NRCAM, JAKMIP1, EFNB3, SLC25A22

Transcription factor: ELK1 (ETS transcription factor ELK1)
